# rRNA (guanine-N7)-methylation

Organism: Schizosaccharomyces pombe
Source: Gene Ontology annotations
Aspect: biological process
Evidence codes: IEA electronic annotation

The addition of a methyl group to the N7 atom in the base portion of a guanine nucleotide residue in an rRNA molecule.

Genes annotated directly (1):
- bud23 (S-adenosylmethionine-dependent methyltransferase): involved in, IEA

Identifier: GO:0070476
Parent terms: is a RNA (guanine-N7)-methylation; is a rRNA base methylation
